SIX5 (SIX homeobox 5) (part 3 of 3)
Homo sapiens, GTRD 20.06

Method: at least one ChIP-seq meta-cluster of the factor in the promoter, -1000 to +100 bp from the transcription start site

Bound genes, continued:
POLE3, POLG, POLG-DT, POLG2, POLH, POLI, POLK, POLL, POLN, POLQ, POLR1A, POLR1B, POLR1C, POLR1E, POLR1F, POLR1G, POLR1H, POLR1HASP, POLR2B, POLR2C, POLR2E, POLR2F, POLR2H, POLR2I, POLR2J,
POLR2J2, POLR2J2-UPK3BL1, POLR2J3-UPK3BL2, POLR2J4, POLR2K, POLR2L, POLR2M, POLR3A, POLR3B, POLR3C, POLR3D, POLR3F, POLR3G, POLRMT, POM121, POM121C, POMGNT2, POMK, POMP, POMT1, POMT2, POP1, POP4, POP5, POP7,
POR, PORCN, PORCN-DT, POT1, POU2F1, PPA2, PPAN, PPAN-P2RY11, PPAT, PPCDC, PPCS, PPFIA1, PPFIA3, PPFIBP2, PPHLN1, PPIA, PPIAP51, PPIB, PPID, PPIE, PPIEL, PPIF, PPIG, PPIH, PPIL2,
PPIL3, PPIL4, PPIL6, PPIP5K2, PPM1B, PPM1G, PPM1L, PPME1, PPOX, PPP1CB, PPP1CC, PPP1R10, PPP1R11, PPP1R12B, PPP1R12C, PPP1R13L, PPP1R14B, PPP1R15A, PPP1R15B, PPP1R16A, PPP1R18, PPP1R21, PPP1R35, PPP1R35-AS1, PPP1R37,
PPP1R3E, PPP1R3F, PPP1R7, PPP1R8, PPP2CA, PPP2CB, PPP2R1A, PPP2R2D, PPP2R3B, PPP2R3C, PPP2R5A, PPP2R5B, PPP2R5C, PPP2R5E, PPP3CB, PPP3CB-AS1, PPP3CC, PPP3R1, PPP4C, PPP4R1, PPP4R2, PPP4R3A, PPP4R3B, PPP4R3B-DT, PPP5C,
PPP5D1P, PPP6C, PPP6R1, PPP6R3, PPRC1, PPT1, PPT2, PPT2-EGFL8, PPTC7, PPWD1, PQBP1, PRADC1, PRAF2, PRAME, PRAME-AS, PRANCR, PRC1, PRCC, PRCP, PRDM10-DT, PRDM2, PRDM4, PRDX1, PRDX2, PRDX3,
PRDX5, PRDX6, PREB, PRELID1, PRELID2, PRELID3A, PREPL, PRH1, PRH1-PRR4, PRICKLE3, PRIM1, PRKAA1, PRKAB1, PRKAB2, PRKACA, PRKACB, PRKAG1, PRKAG2, PRKCI, PRKCSH, PRKD3, PRKD3-DT, PRKDC, PRKG1-AS1, PRKN,
PRKRA, PRKRIP1, PRMT1, PRMT3, PRMT5, PRMT5-DT, PRMT6, PRMT7, PRMT9, PROCA1, PRORP, PROSER1, PROSER3, PRP4K, PRPF18, PRPF19, PRPF3, PRPF31, PRPF38A, PRPF38B, PRPF39, PRPF4, PRPF40A, PRPF40B, PRPF6,
PRPF8, PRPSAP1, PRR11, PRR13, PRR14, PRR14L, PRR3, PRR4, PRR5, PRR7, PRRC2A, PRRG2, PRRT1, PRRT2, PRRT3, PRSS27, PRSS30P, PRSS48, PRTG, PRUNE1, PSAP, PSAT1, PSCA, PSEN1, PSENEN,
PSIP1, PSKH1, PSMA1, PSMA2, PSMA3-AS1, PSMA5, PSMA6, PSMA7, PSMB1, PSMB10, PSMB3, PSMB4, PSMB5, PSMB6, PSMB7, PSMC1, PSMC2, PSMC3, PSMC3IP, PSMC4, PSMC5, PSMD1, PSMD10, PSMD11, PSMD12,
PSMD13, PSMD14, PSMD14-DT, PSMD2, PSMD3, PSMD4, PSMD5, PSMD6, PSMD7, PSMD7-DT, PSMD8, PSMD9, PSME3, PSME3IP1, PSME4, PSMF1, PSMG2, PSMG3, PSMG3-AS1, PSMG4, PSTK, PTAR1, PTBP1, PTCD1, PTCD2,
PTCD3, PTCH1, PTDSS1, PTDSS2, PTEN, PTER, PTGES2, PTGES2-DT, PTGES3, PTK2B, PTK6, PTMA, PTOV1, PTOV1-AS1, PTP4A1, PTP4A2, PTPA, PTPMT1, PTPN1, PTPN11, PTPN12, PTPN18, PTPN21, PTPN23, PTPN23-DT,
PTPRA, PTPRK, PTRH1, PTRH2, PTRHD1, PUF60, PUM2, PUM3, PURA, PURB, PURG, PUS1, PUS10, PUS3, PUS7, PUS7L, PWP1, PXK, PXMP2, PXN-AS1, PXT1, PXYLP1, PYCR1, PYCR2, PYGB,
PYGM, PYGO2, PYM1, PYROXD1, PYURF, QARS1, QDPR, QPCTL, QRICH1, QRSL1, QSOX1, QSOX2, QTRT1, QTRT2, R3HCC1, R3HCC1L, R3HDM1, R3HDML-AS1, RAB11A, RAB11B, RAB11B-AS1, RAB11FIP2, RAB11FIP3, RAB12, RAB14,
RAB18, RAB19, RAB1A, RAB1B, RAB21, RAB24, RAB27A, RAB28, RAB29, RAB2B, RAB30, RAB30-DT, RAB34, RAB35, RAB35-AS1, RAB39A, RAB3C, RAB3D, RAB40B, RAB40C, RAB43, RAB4B, RAB5A, RAB5B, RAB5C,
RAB5IF, RAB6A, RAB7A, RAB8A, RAB8B, RABAC1, RABEP2, RABEPK, RABGEF1, RABGGTA, RABGGTB, RABIF, RABL2A, RABL2B, RABL3, RABL6, RACGAP1, RACK1, RAD1, RAD17, RAD18, RAD21, RAD23A, RAD23B, RAD50,
RAD51, RAD51-AS1, RAD51AP1, RAD51B, RAD51C, RAD52, RAD54L, RAD9A, RAD9B, RAET1E-AS1, RAF1, RAG1, RALA, RALB, RALBP1, RALGAPA1, RALGAPA2, RALGAPB, RALGDS, RALY, RAMAC, RAMACL, RAN, RANBP1, RANBP10,
RANBP2, RANBP3, RANBP3-DT, RANBP6, RANGAP1, RAP1A, RAP2B, RAP2C, RAP2C-AS1, RAPGEF1, RAPGEF3, RARA, RARS1, RARS2, RASA1, RASA2, RASAL2, RASAL2-AS1, RASGRP3, RASSF3, RASSF3-AS1, RASSF4, RAVER1, RB1CC1, RBAK,
RBAK-RBAKDN, RBBP4, RBBP5, RBBP6, RBBP7, RBBP9, RBCK1, RBIS, RBL1, RBL2, RBM10, RBM12, RBM15, RBM15B, RBM17, RBM18, RBM19, RBM22, RBM25, RBM26, RBM26-AS1, RBM27, RBM27-POU4F3, RBM28, RBM3,
RBM33, RBM33-DT, RBM34, RBM38, RBM39, RBM4, RBM41, RBM42, RBM45, RBM48, RBM4B, RBM5, RBM6, RBM7, RBM8A, RBMX, RBPJ, RBSN, RC3H1, RC3H2, RCAN1, RCC1, RCC1L, RCC2, RCE1,
RCHY1, RCN1, RCN3, RCOR1, RCOR3, RDH10, RDH11, RDH14, RDX, REC8, RECQL, RECQL4, RECQL5, REEP4, REEP6, RELCH, RELL1, RELL2, RELT, REPIN1, REPS1, RER1, RERE, RESF1, RESP18,
REST, RETREG2, RETREG3, RETSAT, REV3L, REX1BD, REXO1, REXO2, REXO4, REXO5, RFC1, RFC2, RFC3, RFC4, RFC5, RFFL, RFK, RFNG, RFT1, RFWD3, RFX1, RFX3, RFX5, RFX5-AS1, RFXANK,
RGL1, RGL2, RGMB, RGMB-AS1, RGP1, RGS1, RGS14, RGS20, RGS5, RHBDD1, RHBDD3, RHEB, RHEX, RHOB, RHOBTB3, RHOC, RHOF, RHOH, RHOT1, RHOT2, RIBC1, RIC8A, RIC8B, RICTOR, RIDA,
RIF1, RILP, RIMOC1, RINT1, RIOK1, RIOK2, RIOK3, RIPK2, RIPOR2, RIPOR3, RITA1, RLF, RLIG1, RMDN1, RMDN3, RMI1, RMI2, RMND1, RMND5A, RMND5B, RMP24, RMP64, RMRP, RN7SK, RN7SKP114,
RN7SKP175, RN7SKP9, RN7SL2, RN7SL3, RN7SL346P, RN7SL370P, RN7SL521P, RN7SL604P, RN7SL65P, RN7SL804P, RN7SL832P, RNA5SP137, RNA5SP146, RNA5SP152, RNA5SP174, RNA5SP190, RNA5SP21, RNA5SP283, RNA5SP489, RNA5SP528, RNASE4, RNASEH1, RNASEH1-DT, RNASEH2A, RNASEH2C,
RNASEK, RNASEK-C17orf49, RND1, RND2, RNF10, RNF111, RNF113A, RNF114, RNF115, RNF121, RNF122, RNF123, RNF126, RNF139, RNF139-DT, RNF14, RNF141, RNF157, RNF157-AS1, RNF166, RNF167, RNF168, RNF169, RNF185, RNF187,
RNF2, RNF20, RNF213-AS1, RNF214, RNF216, RNF216P1, RNF220, RNF24, RNF25, RNF34, RNF38, RNF40, RNF41, RNF43, RNF44, RNF5, RNF6, RNF7, RNFT1, RNFT1-DT, RNFT2, RNGTT, RNH1, RNMT, RNPC3,
RNPC3-DT, RNPS1, RNU1-1, RNU11, RNU12, RNU2-2, RNU2-34P, RNU2-63P, RNU4-1, RNU4-2, RNU4-38P, RNU4ATAC, RNU5A-1, RNU5B-1, RNU5E-1, RNU5E-6P, RNU5F-1, RNU6-1, RNU6-1055P, RNU6-110P, RNU6-1276P, RNU6-1311P, RNU6-2, RNU6-204P, RNU6-841P,
RNU6-9, RNU6-92P, RNU6-946P, RNU6ATAC, RNU7-1, RNU7-27P, RNVU1-14, RNVU1-15, RNVU1-19, RNVU1-2, RNVU1-21, RNVU1-26, RNVU1-27, RNVU1-2A, RNVU1-3, RNVU1-31, RNVU1-34, RNVU1-4, RNVU1-6, RNY3, RO60, ROBO1, ROM1, ROMO1, RORA-AS1,
RP9, RP9P, RPA1, RPA2, RPA3, RPAIN, RPAP1, RPE, RPF1, RPF2, RPGR, RPGRIP1L, RPIA, RPL10, RPL10A, RPL11, RPL12, RPL13, RPL13A, RPL13P12, RPL14, RPL15, RPL17, RPL17-C18orf32, RPL18,
RPL18A, RPL18AP3, RPL19, RPL21, RPL21P19, RPL22, RPL22L1, RPL22P19, RPL23, RPL23A, RPL23AP7, RPL23AP79, RPL23AP82, RPL24, RPL26, RPL26L1, RPL26L1-AS1, RPL26P13, RPL27, RPL27A, RPL27AP6, RPL28, RPL29, RPL3, RPL30,
RPL31, RPL32, RPL32P18, RPL32P27, RPL32P3, RPL34, RPL34-DT, RPL35, RPL35A, RPL36, RPL36A, RPL36A-HNRNPH2, RPL36AL, RPL37, RPL37A, RPL37A-DT, RPL38, RPL39L, RPL4, RPL41, RPL5, RPL6, RPL7, RPL7A, RPL7AP60,
RPL7AP70, RPL7AP81, RPL7L1, RPL8, RPL9, RPLP0, RPLP1, RPLP2, RPLP2P4, RPN1, RPN2, RPP14, RPP21, RPP30, RPP38, RPP38-DT, RPP40, RPPH1, RPRD1B, RPRD2, RPS10, RPS10-NUDT3, RPS11, RPS11P5, RPS12,
RPS13, RPS14, RPS15, RPS15A, RPS16, RPS17, RPS18, RPS19, RPS19BP1, RPS2, RPS20, RPS21, RPS21-DT, RPS23, RPS24, RPS25, RPS26, RPS27, RPS27A, RPS27AP16, RPS27L, RPS28, RPS29, RPS3, RPS3A,
RPS4X, RPS4XP16, RPS4Y1, RPS5, RPS6, RPS6KA3, RPS6KA4, RPS6KB1, RPS6KB2, RPS6KC1, RPS7, RPS8, RPS9, RPSA, RPSAP31, RPTOR, RPUSD2, RPUSD4, RRAGC-DT, RRAS2, RRM1, RRN3, RRP1, RRP12, RRP15,
RRP1B, RRP36, RRP7A, RRP7BP, RRP8, RRP9, RRS1, RRS1-DT, RSAD1, RSBN1, RSF1, RSL24D1, RSPH14, RSPH3, RSPRY1, RSRC1, RSRC2, RSRP1, RSU1, RTCA, RTCB, RTEL1, RTEL1-TNFRSF6B, RTF2, RTL10,
RTN3, RTN4, RTN4IP1, RTRAF, RTTN, RUBCN, RUFY1, RUFY2, RUSC1, RUSC2, RUSF1, RUSF1-DT, RUVBL1, RUVBL2, RWDD1, RWDD3, RWDD3-DT, RWDD4, RXRB, RXYLT1, S100A1, S100A13, S100A2, S100PBP, SAAL1,
SAC3D1, SACK1A, SACK1E, SACK1H, SACM1L, SAE1, SAFB2, SALL4, SAMD11, SAMD12, SAMD13, SAMD4B, SAMM50, SAMTOR, SAP130, SAP18, SAP30, SAP30-DT, SAP30BP, SAR1A, SAR1B, SARAF, SARNP, SARS2, SART1,
SART3, SASH1, SASS6, SAT1, SAT1-DT, SAXO1, SAXO2, SBDS, SBDSP1, SBNO1, SBNO1-AS1, SBNO2, SCAF1, SCAF11, SCAF8, SCAMP1, SCAMP1-AS1, SCAMP3, SCAMP4, SCAMP5, SCAND1, SCAND3, SCAND3-AS1, SCAP, SCAPER,
SCARB1, SCARNA16, SCARNA2, SCFD1, SCFD2, SCIMP, SCIN, SCLY, SCN1B, SCN2A, SCO1, SCO2, SCP2, SCRIB, SCRN2, SCRN3, SCYL2, SCYL3, SDAD1, SDAD1P1, SDC1, SDCBP2-AS1, SDCCAG8, SDE2, SDF2L1,
SDF4, SDHA, SDHAF1, SDHAF2, SDHAF3, SDHAP2, SDHB, SDHC, SDHD, SDR39U1, SDR42E1, SEC11A, SEC11C, SEC13, SEC14L1, SEC1P, SEC22A, SEC22B, SEC22C, SEC23A, SEC23B, SEC23IP, SEC24A, SEC24C, SEC31A,
SEC61A1, SEC61B, SEC61G, SEC61G-DT, SEC62, SEC63, SECISBP2, SECISBP2L, SEL1L, SELENOF, SELENOH, SELENOI, SELENOK, SELENOO, SELENOOLP, SELENOS, SELENOT, SELENOW, SEM1, SEMA3B, SEMA4B, SEMA4C, SEMA5B, SENP1, SENP3,
SENP5, SENP6, SENP7, SEPHS1, SEPSECS, SEPTIN1, SEPTIN11, SEPTIN2, SEPTIN7, SEPTIN7-DT, SEPTIN7P13, SEPTIN7P2, SEPTIN7P9, SEPTIN8, SEPTIN9, SERAC1, SERBP1, SERINC3, SERINC5, SERP1, SERPINB5, SERPINH1, SERPINI1, SERTAD3, SERTAD3-AS1,
SERTM2, SESN1, SESN2, SETD1A, SETD2, SETD3, SETD4, SETD5, SETD6, SETD9, SETDB1, SETDB2, SETMAR, SETX, SF1, SF3A1, SF3A2, SF3A3, SF3B1, SF3B2, SF3B4, SF3B5, SF3B6, SFI1, SFPQ,
SFSWAP, SFT2D1, SFT2D2, SFT2D3, SFTA2, SFXN2, SFXN5, SGCE, SGF29, SGK1, SGMS1, SGO1, SGO2, SGSM3, SGTA, SH2B1, SH2D3A, SH2D6, SH2D7, SH3BGR, SH3BGRL2, SH3BP4, SH3BP5L, SH3GL1, SH3GLB1,
SHARPIN, SHKBP1, SHLD1, SHLD3, SHMT2, SHOC2, SHPK, SHPRH, SHQ1, SHROOM1, SIAE, SIAH2, SIDT2, SIGMAR1, SIK3, SIKE1, SIL1, SIPA1, SIPA1L3, SIRAL1, SIRAL2, SIRT1, SIRT2, SIRT3, SIRT4,
SIRT6, SIVA1, SIX2, SIX5, SKA2, SKA3, SKAP2, SKIC2, SKIC3, SKIC8, SKIL, SKP2, SLBP, SLC11A1, SLC12A2, SLC12A6, SLC13A3, SLC15A3, SLC15A4, SLC16A10, SLC16A13, SLC16A3, SLC17A5, SLC17A8, SLC19A1,
SLC1A4, SLC1A5, SLC20A2, SLC22A16, SLC22A20P, SLC22A23, SLC24A1, SLC25A10, SLC25A11, SLC25A12, SLC25A14, SLC25A16, SLC25A19, SLC25A22, SLC25A23, SLC25A25, SLC25A26, SLC25A27, SLC25A28, SLC25A3, SLC25A32, SLC25A36, SLC25A38, SLC25A39, SLC25A4,
SLC25A40, SLC25A44, SLC25A45, SLC25A46, SLC25A5, SLC25A5-AS1, SLC25A51, SLC25A53, SLC25A6, SLC27A4, SLC27A5, SLC28A2-AS1, SLC29A1, SLC29A2, SLC29A3, SLC2A1, SLC2A1-DT, SLC2A4RG, SLC30A5, SLC30A6, SLC30A6-DT, SLC30A7, SLC31A1, SLC31A2, SLC33A1,
SLC33A2, SLC35A1, SLC35A2, SLC35A3, SLC35A4, SLC35A5, SLC35B1, SLC35B4, SLC35C1, SLC35E1, SLC35E2B, SLC35E3, SLC35F5, SLC35F6, SLC35H1, SLC36A1, SLC37A1, SLC37A3, SLC38A1, SLC38A10, SLC38A12, SLC38A2, SLC38A4-AS1, SLC38A6, SLC38A7,
SLC38A9, SLC39A1, SLC39A10, SLC39A13, SLC39A3, SLC39A6, SLC39A7, SLC39A8, SLC39A9, SLC3A2, SLC41A3, SLC41A3-AS1, SLC44A1, SLC48A1, SLC4A1AP, SLC4A2, SLC4A5, SLC52A2, SLC5A12, SLC5A6, SLC60A2, SLC60A2-DT, SLC61A1, SLC66A3, SLC67A2,
SLC68A1, SLC71A2, SLC71A3P, SLC7A5, SLC7A5-AS1, SLC7A6OS, SLC7A7, SLC9A1, SLC9A8, SLC9A9, SLC9B1, SLC9D1, SLCO4A1, SLF1, SLFN11, SLIRP, SLMAP, SLPI, SLTM, SLU7, SLX4, SLX4IP, SLX9, SMAD3, SMAD5,
SMAD6, SMAP1, SMARCA4, SMARCAD1, SMARCAD1-DT, SMARCAL1, SMARCC2, SMARCD1, SMARCD2, SMARCE1, SMC1A, SMC2, SMC3, SMC4, SMC5, SMC6, SMCR8, SMG1, SMG5, SMG6, SMG7, SMG7-AS1, SMG8, SMIM10L1, SMIM12,
SMIM13, SMIM14, SMIM14-DT, SMIM15, SMIM19, SMIM20, SMIM26, SMIM29, SMIM30, SMIM7, SMNDC1, SMPD2, SMPD3, SMPD4, SMPD4BP, SMU1, SMUG1, SMURF2, SMYD4, SMYD5, SNAI1, SNAI3-AS1, SNAP23, SNAP25, SNAP29,
SNAP47, SNAPC3, SNAPC4, SNAPC5, SNAPIN, SND1, SNF8, SNHG1, SNHG10, SNHG11, SNHG12, SNHG15, SNHG16, SNHG17, SNHG19, SNHG20, SNHG21, SNHG25, SNHG29, SNHG3, SNHG32, SNHG5, SNHG7, SNHG8, SNIP1,
SNORA13, SNORA14B, SNORA16A, SNORA21, SNORA24, SNORA25, SNORA26, SNORA48, SNORA50C, SNORA57, SNORA73A, SNORA78, SNORA9, SNORD101, SNORD104, SNORD118, SNORD12C, SNORD13, SNORD14A, SNORD14C, SNORD14D, SNORD14E, SNORD15A, SNORD18B, SNORD25,
SNORD26, SNORD27, SNORD35B, SNORD42B, SNORD43, SNORD45C, SNORD46, SNORD48, SNORD54, SNORD55, SNORD58B, SNORD60, SNORD82, SNORD95, SNORD96A, SNORD97, SNRNP200, SNRNP27, SNRNP35, SNRNP40, SNRNP48, SNRPA, SNRPA1, SNRPA1-DT, SNRPB,
SNRPB2, SNRPC, SNRPD1, SNRPD2, SNRPD3, SNRPE, SNRPF, SNRPF-DT, SNRPG, SNU13, SNUPN, SNW1, SNX1, SNX11, SNX12, SNX13, SNX14, SNX16, SNX17, SNX18, SNX19, SNX27, SNX29, SNX3, SNX5,
SNX8, SNX9, SOCS2, SOCS3, SOCS3-DT, SOCS4, SOCS5, SOD1, SOD2, SON, SOS1, SOX13, SOX2-OT, SOX6, SP1, SP140L, SP3, SP4, SPA17, SPACA5, SPACA6, SPACA9, SPAG1, SPAG16, SPAG4,
SPAG5, SPAG7, SPAG8, SPAG9, SPAST, SPATA1, SPATA17, SPATA2, SPATA20, SPATA24, SPATA33, SPATA4, SPATS2, SPC25, SPCS1, SPCS2, SPCS3, SPDYC, SPECC1, SPECC1-DT, SPEF1, SPEF2, SPG11, SPHK1, SPHK2,
SPIB, SPICE1, SPIDR, SPINT1, SPINT2, SPMIP4, SPN, SPNS1, SPOCK1, SPOP, SPPL2A, SPPL2B, SPRED2, SPRING1, SPRTN, SPRYD3, SPRYD4, SPSB3, SPTLC1, SPTSSA, SPTSSB, SPTY2D1, SQSTM1, SRA1, SRBD1,
SRC, SRCAP, SRD5A1, SRD5A3-AS1, SREBF1, SREBF2, SREK1, SREK1IP1, SRFBP1, SRGAP1, SRGAP3, SRI, SRM, SRP14, SRP14-DT, SRP19, SRP54, SRP68, SRP72, SRP9, SRPK2, SRPRA, SRPRB, SRR, SRRD,
SRRM1, SRRM2, SRRM2-AS1, SRRM3, SRRM5, SRRT, SRSF1, SRSF10, SRSF11, SRSF2, SRSF3, SRSF4, SRSF5, SRSF7, SRSF9, SRXN1, SS18, SS18L1, SSB, SSBP1, SSBP2, SSC4D, SSH1, SSH2, SSNA1,
SSR2, SSR3, SSR4P1, SSRP1, SSU72, SSU72-AS1, SSX1, ST13, ST20, ST20-MTHFS, ST3GAL2, ST3GAL3, ST6GALNAC6, ST7-AS1, ST7-OT4, ST7L, STAG1, STAG1-DT, STAG2, STAG3L5P, STAM, STAM-DT, STAM2, STAMBP, STAP2,
STAR, STARD10, STARD13-AS, STARD3, STARD7, STAT1, STAT2, STAT3, STAU1, STAU2, STEEP1, STIL, STIM2, STIMATE, STIMATE-MUSTN1, STIP1, STK10, STK11, STK11IP, STK16, STK25, STK32C, STK35, STK36, STK4,
STK4-DT, STK40, STKLD1, STMN1, STMN3, STMP1, STOML1, STOML2, STRADB, STRBP, STRIP1, STRN, STT3B, STX10, STX16, STX16-NPEPL1, STX17, STX18, STX18-AS1, STX1A, STX2, STX4, STX5, STX5-DT, STX6,
STX8, STXBP2, STXBP4, STXBP5-AS1, STYXL1, SUCLG1, SUCO, SUDS3, SUGCT, SUGP1, SUGT1, SUGT1-DT, SUGT1P3, SUGT1P4-STRA6LP, SUGT1P4-STRA6LP-CCDC180, SULT6B1, SUMO1, SUMO3, SUN2, SUOX, SUPT16H, SUPT3H, SUPT4H1, SUPT5H, SUPT7L,
SUPV3L1, SURF1, SURF2, SURF4, SUZ12, SV2B, SVBP, SVOP, SWI5, SWSAP1, SWT1, SYAP1, SYCE2, SYDE1, SYF2, SYMPK, SYN1, SYNGAP1, SYNGR4, SYNJ1, SYNJ2BP, SYNJ2BP-COX16, SYNRG, SYP, SYPL1,
SYS1, SYS1-DBNDD2, SYT1, SYT3, SYT5, SYT7, SYVN1, SZRD1, SZT2, TAB1, TAB2, TAB3, TACC1, TACC2, TACC3, TACO1, TADA1, TADA3, TAF1, TAF11, TAF12, TAF13, TAF15, TAF1A, TAF1A-AS1,
TAF1C, TAF1D, TAF2, TAF3, TAF5, TAF5L, TAF6, TAF6L, TAF8, TAF9, TAFA2, TAFAZZIN, TAGAP-AS1, TAGLN2, TAMM41, TANGO2, TANGO6, TANK, TAOK2, TAOK3, TAPBPL, TAPT1, TAPT1-AS1, TARBP2, TARDBP,
TARS1, TARS2, TAS1R1, TASOR2, TASP1, TAT-AS1, TATDN1, TATDN3, TAX1BP1, TAX1BP3, TBC1D10B, TBC1D13, TBC1D14, TBC1D15, TBC1D16, TBC1D17, TBC1D19, TBC1D2, TBC1D20, TBC1D22A, TBC1D22B, TBC1D23, TBC1D2B, TBC1D31, TBC1D8,
TBC1D8B, TBC1D9B, TBCB, TBCC, TBCCD1, TBCD, TBCEL, TBCK, TBILA, TBK1, TBL1X, TBL1XR1, TBL3, TBP, TBPL1, TBX18, TBX6, TBXAS1, TCAM1P, TCEA1, TCEA2, TCEANC2, TCERG1, TCF12, TCF24,
TCF3, TCF4, TCHP, TCIM, TCOF1, TCP1, TCP11L1, TCP11L2, TCTN1, TDG, TDO2, TDP1, TDP2, TDRD3, TDRD7, TDRKH, TDRKH-AS1, TEAD2, TECPR1, TECPR2, TEDC1, TEFM, TEKTIP1, Telomerase-vert, TEN1,
TEN1-CDK3, TENM4-AS1, TENT2, TENT4B, TEPSIN, TERC, TERF2, TESPA1, TEX10, TEX14, TEX2, TEX22, TEX261, TEX264, TEX30, TEX38, TFAM, TFAP2A, TFB2M, TFCP2, TFDP1, TFDP2, TFE3, TFEB, TFIP11,
TFIP11-DT, TFPT, TFRC, TGDS, TGFB1, TGFBI, TGIF1, TGOLN2, TGS1, THADA, THAP1, THAP10, THAP11, THAP12, THAP2, THAP3, THAP4, THAP6, THAP7, THAP7-AS1, THBS3, THBS3-AS1, THBS4, THEM4, THG1L,
THOC1, THOC2, THOC3, THOC5, THRAP3, THSD4, THTPA, THUMPD1, THUMPD2, THUMPD3-AS1, THYN1, TIA1, TIAL1, TICRR, TIFA, TIGAR, TIGD1, TIGD4, TIGD5, TIGD6, TIGD7, TIMM10, TIMM10B, TIMM13, TIMM17A,
TIMM17B, TIMM21, TIMM22, TIMM23, TIMM23B, TIMM29, TIMM44, TIMM50, TIMM8B, TIMM9, TIMMDC1, TINF2, TIPE1, TIPIN, TIPRL, TJAP1, TJP1, TJP3, TKFC, TLCD1, TLCD3A, TLCD3B, TLE4, TLN1, TLN2,
TLNRD1, TLR1, TLR6, TM2D1, TM2D3, TM4SF19-AS1, TM7SF2, TM7SF3, TM9SF1, TM9SF2, TM9SF4, TMA16, TMA7, TMBIM4, TMBIM6, TMC4, TMC7, TMCC1, TMCC2, TMCO1, TMCO6, TMED10, TMED2, TMED4, TMED5,
TMED6, TMED7, TMED7-TICAM2, TMED9, TMEM101, TMEM102, TMEM105, TMEM106B, TMEM107, TMEM109, TMEM11, TMEM11-DT, TMEM115, TMEM116, TMEM117, TMEM120A, TMEM120B, TMEM123, TMEM126A, TMEM126B, TMEM127, TMEM128, TMEM129, TMEM131, TMEM134,
TMEM138, TMEM143, TMEM147, TMEM147-AS1, TMEM14C, TMEM150A, TMEM160, TMEM161A, TMEM161B, TMEM161B-DT, TMEM165, TMEM167A, TMEM167B, TMEM168, TMEM17, TMEM175, TMEM179B, TMEM18, TMEM182, TMEM183A, TMEM184C, TMEM186, TMEM187, TMEM192, TMEM198,
TMEM198B, TMEM203, TMEM205, TMEM208, TMEM209, TMEM214, TMEM217, TMEM218, TMEM219, TMEM222, TMEM223, TMEM230, TMEM231, TMEM232, TMEM234, TMEM237, TMEM242, TMEM243, TMEM245, TMEM248, TMEM25, TMEM250, TMEM254, TMEM256, TMEM258,
TMEM259, TMEM260, TMEM267, TMEM30A-DT, TMEM33, TMEM37, TMEM38A, TMEM39A, TMEM39B, TMEM41A, TMEM41B, TMEM42, TMEM43, TMEM45A, TMEM50A, TMEM50B, TMEM51-AS2, TMEM59, TMEM62, TMEM67, TMEM68, TMEM69, TMEM70, TMEM74, TMEM79,
TMEM80, TMEM87A, TMEM9, TMEM91, TMEM94, TMEM9B, TMF1, TMOD2, TMOD3, TMPO, TMPO-AS1, TMPOP2, TMPRSS9, TMSB10, TMSB4X, TMTC3, TMUB1, TMUB2, TMX2, TMX2-CTNND1, TMX3, TMX4, TNC, TNFAIP1, TNFAIP3,
TNFRSF10A, TNFRSF10A-DT, TNFRSF10B, TNFRSF11A, TNFSF4, TNK2, TNKS, TNPO1, TNPO2, TNPO3, TNRC6A, TNRC6B, TNRC6C-AS1, TOB1, TOB1-AS1, TOB2, TOE1, TOGARAM1, TOM1L2, TOMM20, TOMM22, TOMM40, TOMM40L, TOMM5, TOMM6,
TOMM7, TOMM70, TONSL, TOP1, TOP3A, TOP3B, TOPBP1, TOPORS, TOR1A, TOR1AIP1, TOR1AIP2, TOR1B, TOR2A, TOR3A, TOR4A, TOX4, TP53, TP53BP1, TP53BP2, TP53I13, TP53I3, TP53RK, TPBG, TPCN1, TPD52L2,
TPGS1, TPGS2, TPI1, TPI1P2, TPK1, TPM1, TPM3, TPMT, TPP2, TPR, TPRG1L, TPRKB, TPRN, TPT1, TPTE2-AS1, TPTEP1, TPX2, TRA2A, TRA2B, TRABD, TRABD-AS1, TRADD, TRAF2, TRAF3IP2-AS1, TRAF6,
TRAF7, TRAIP, TRAJ57, TRAJ7, TRAK2, TRAM1, TRAP1, TRAPPC1, TRAPPC10, TRAPPC11, TRAPPC12, TRAPPC13, TRAPPC2, TRAPPC2B, TRAPPC2L, TRAPPC3, TRAPPC4, TRAPPC6A, TRAPPC6B, TRAPPC8, TRAPPC9, TRAV13-2, TRBV14, TRCR1, TRDMT1,
TRDN, TREX2, TRGC2, TRIAP1, TRIB1, TRIB3, TRIM11, TRIM13, TRIM16, TRIM16L, TRIM21, TRIM23, TRIM24, TRIM3, TRIM33, TRIM35, TRIM37, TRIM39, TRIM4, TRIM41, TRIM44, TRIM46, TRIM47, TRIM52, TRIM59,
TRIM65, TRIO, TRIP10, TRIP11, TRIP12, TRIP13, TRIP4, TRIR, TRMT1, TRMT10A, TRMT10B, TRMT10C, TRMT112, TRMT13, TRMT1L, TRMT2A, TRMT44, TRMT5, TRMT6, TRMT61A, TRMT61B, TRMU, TRNAU1AP, TROAP, TRPC4AP,
TRUB1, TRUB2, TSACC, TSC1, TSC2, TSC22D2, TSC22D4, TSEN15, TSEN2, TSEN54, TSFM, TSG101, TSGA10, TSGA13, TSHZ1, TSLIG1, TSLIG2, TSLIG3B, TSLIG3C, TSN, TSNARE1, TSNAX, TSNAX-DISC1, TSNAX-DT, TSNAXIP1,
TSPAN10, TSPAN4, TSPOAP1, TSPOAP1-AS1, TSPYL1, TSR1, TSR2, TSR3, TSSC4, TSSK3, TSSK6, TST, TSTD2, TTBK1, TTBK2, TTC1, TTC13, TTC14, TTC14-DT, TTC16, TTC17, TTC19, TTC21A, TTC21B, TTC23,
TTC27, TTC31, TTC32, TTC33, TTC36-AS1, TTC4, TTC41P, TTC5, TTC7A, TTC8, TTC9, TTC9-DT, TTC9C, TTF1, TTI1, TTI2, TTL, TTLL1, TTLL11, TTLL12, TTLL4, TTLL5, TTLL7, TTLL9, TTPAL,
TUBA1A, TUBA1B, TUBA3FP, TUBA4A, TUBB, TUBB4B, TUBB8P1, TUBD1, TUBE1, TUBG1, TUBG2, TUBGCP2, TUBGCP3, TUBGCP5, TUBGCP6, TUFM, TULP3, TUSC2, TUT1, TUT7, TVP23A, TVP23B, TWF1, TWNK, TWSG1,
TWSG1-DT, TXLNA, TXLNG, TXLNGY, TXN, TXN2, TXNDC12, TXNDC15, TXNDC16, TXNDC17, TXNDC9, TXNIP, TXNL1, TXNL4A, TXNL4B, TXNRD2, TYK2, TYMS, TYW1, TYW1B, TYW2, TYW3, TYW5, TZMP1, U2AF1L4,
U2AF2, U2SURP, U2SURP-AS1, UACA, UBA1, UBA2, UBA5, UBA52, UBA6, UBA6-DT, UBAC1, UBALD1, UBALD2, UBAP1, UBAP2, UBAP2L, UBB, UBC, UBE2A, UBE2B, UBE2C, UBE2D1, UBE2D2, UBE2D3, UBE2E3,
UBE2F, UBE2F-SCLY, UBE2G1, UBE2G2, UBE2H, UBE2I, UBE2J1, UBE2J2, UBE2L3, UBE2M, UBE2N, UBE2O, UBE2Q1, UBE2Q1-AS1, UBE2S, UBE2T, UBE2V1, UBE2V1P4, UBE2V2, UBE2W, UBE2Z, UBE3A, UBE3B, UBE3C, UBE4A,
UBFD1, UBIAD1, UBL3, UBL5, UBL7, UBL7-DT, UBLCP1, UBN1, UBN2, UBOX5, UBP1, UBQLN1, UBQLN1-AS1, UBQLN4, UBR2, UBR4, UBR5, UBR7, UBTD1, UBXN1, UBXN11, UBXN2A, UBXN2B, UBXN4, UBXN6,
UBXN8, UCHL1, UCHL1-DT, UCHL3, UCHL5, UCK1, UCKL1, UEVLD, UFC1, UFD1, UFD1-AS1, UFL1, UFM1, UFSP1, UFSP2, UGCG, UGGT1, UGT1A4, UGT2B7, UGT3A1, UHMK1, UHRF2, UIMC1, ULK2, ULK4,
UMAD1, UMPS, UNC45A, UNC50, UNC93B1, UNK, UPF1, UPF2, UPF3A, UPF3B, UPK2, UPRT, UQCC1, UQCC2, UQCC3, UQCC4, UQCC5, UQCC6, UQCR10, UQCR11, UQCRB, UQCRC1, UQCRC2, UQCRFS1-DT, UQCRH,
UQCRQ, URB1, URB2, URM1, UROD, UROS, USB1, USE1, USF1, USO1, USP1, USP14, USP15, USP16, USP19, USP20, USP21, USP22, USP24, USP3, USP3-AS1, USP30, USP31, USP32, USP34,
USP34-DT, USP35, USP36, USP37, USP38, USP38-DT, USP39, USP40, USP42, USP47, USP48, USP49, USP5, USP54, USP6NL, USP8, USP9X, USPL1, UST, UTP11, UTP14A, UTP15, UTP18, UTP20, UTP23,
UTP25, UTP3, UTP4, UTP6, UTS2B, UVRAG, UVSSA, UXT, VAC14, VAMP3, VAMP4, VAMP7, VAMP8, VAPA, VAPB, VARS1, VARS2, VASP, VAX2, VCF1, VCF2, VCPIP1, VCPKMT, VDAC2, VDAC3,
VEZF1, VEZT, VGF, VHL, VIM, VIM-AS1, VIPAS39, VIRMA, VIRMA-DT, VKORC1, VMA12, VMA21, VMA22, VMP1, VPS11, VPS13A, VPS13B, VPS13B-DT, VPS13C, VPS13D, VPS16, VPS25, VPS26C, VPS28, VPS29,
VPS33A, VPS33B, VPS33B-DT, VPS35, VPS35L, VPS36, VPS37A, VPS37B, VPS37C, VPS37D, VPS39, VPS41, VPS45, VPS4A, VPS4B, VPS50, VPS51, VPS52, VPS53, VPS72, VPS8, VPS9D1, VRK1, VRK3, VRTN,
VSIG10, VSIG10L, VTA1, VTI1A, VTI1B, VTRNA1-1, VTRNA1-2, VTRNA1-3, VWA8, VWA8-AS1, VWCE, WAC, WAPL, WAPL-DT, WARS1, WARS2-AS1, WAS, WASF1, WASF2, WASHC2A, WASHC2C, WASHC2FP, WASHC3, WASHC4, WASHC5,
WASL, WASL-DT, WBP1, WBP11, WBP2, WBP2NL, WDCP, WDFY1, WDFY2, WDHD1, WDPCP, WDR1, WDR11, WDR11-DT, WDR12, WDR13, WDR18, WDR20, WDR24, WDR25, WDR26, WDR27, WDR3, WDR31, WDR33,
WDR36, WDR37, WDR4, WDR41, WDR43, WDR44, WDR45, WDR45B, WDR46, WDR47, WDR48, WDR5, WDR53, WDR55, WDR59, WDR5B, WDR5B-DT, WDR7, WDR70, WDR73, WDR74, WDR75, WDR77, WDR81, WDR82,
WDR83, WDR83OS, WDR87, WDR89, WDR90, WDSUB1, WDTC1, WEE2-AS1, WFDC3, WFIKKN1, WHR1, WHSC1L2P, WIPF1-AS1, WIPF2, WIZ, WNK1, WNK3, WRAP53, WRAP73, WRN, WRNIP1, WSB1, WTAP, WWOX, WWP2,
XAB2, XIST, XKR6, XKR9, XNDC1N, XPC, XPNPEP1, XPNPEP3, XPO1, XPO4, XPO5, XPO6, XPO7, XPOT, XRCC1, XRCC2, XRCC3, XRCC4, XRCC5, XRCC6, XRN1, XRN2, XRRA1, XTBD1, XXYLT1,
XYLB, YAE1, YAE1-DT, YARS1, YARS2, YBEY, YBX1, YDJC, YES1, YIF1A, YIF1B, YIPF2, YIPF3, YIPF4, YIPF5, YIPF6, YJU2, YJU2B, YKT6, YLPM1, YME1L1, YOD1, YRDC, YTHDC1, YTHDC2,
YTHDF1, YTHDF2, YWHAE, YWHAG, YWHAH, YWHAQ, YWHAZ, YY1, YY1AP1, Y_RNA, Z82244.2, Z93241.1, Z94721.1, Z97653.1, Z98752.4, Z98884.1, Z99774.1, ZAR1L, ZBBX, ZBED11, ZBED5, ZBED5-AS1, ZBED6, ZBED8L, ZBTB1,
ZBTB10, ZBTB11, ZBTB11-AS1, ZBTB17, ZBTB20, ZBTB25, ZBTB26, ZBTB33, ZBTB34, ZBTB35, ZBTB37, ZBTB38, ZBTB4, ZBTB40, ZBTB43, ZBTB45, ZBTB49, ZBTB5, ZBTB6, ZBTB7A, ZBTB7B, ZBTB8B, ZBTB9, ZC2HC1C, ZC3H10,
ZC3H11A, ZC3H12A, ZC3H13, ZC3H15, ZC3H18, ZC3H3, ZC3H6, ZC3H7A, ZC3H7B, ZC3H8, ZC3HAV1, ZC3HC1, ZC4H2, ZCCHC17, ZCCHC4, ZCCHC7, ZCCHC8, ZCCHC9, ZCRB1, ZCWPW1, ZCWPW2, ZDHHC1, ZDHHC16, ZDHHC2, ZDHHC24,
ZDHHC3, ZDHHC4, ZDHHC5, ZDHHC6, ZDHHC7, ZER1, ZFAND2A, ZFAND2A-DT, ZFAND2B, ZFAND3, ZFAND3-DT, ZFAS1, ZFAT, ZFC3H1, ZFHX2, ZFHX3-AS1, ZFP1, ZFP14, ZFP2, ZFP28, ZFP28-DT, ZFP3, ZFP3-DT, ZFP30, ZFP36L1,
ZFP37, ZFP41, ZFP62, ZFP90, ZFP91, ZFPL1, ZFR, ZFTRAF1, ZFX-AS1, ZFYVE1, ZFYVE19, ZFYVE21, ZFYVE26, ZFYVE27, ZFYVE28, ZGPAT, ZGRF1, ZHX1, ZHX1-C8orf76, ZHX3, ZIK1, ZIM2-AS1, ZKSCAN1, ZKSCAN2, ZKSCAN2-DT,
ZKSCAN3, ZKSCAN4, ZKSCAN5, ZKSCAN8, ZMAT2, ZMAT5, ZMIZ1, ZMIZ1-AS1, ZMIZ2, ZMPSTE24, ZMYM1, ZMYM2, ZMYM6, ZMYND12, ZNF10, ZNF101, ZNF106, ZNF107, ZNF112, ZNF114, ZNF12, ZNF121, ZNF132, ZNF133, ZNF134,
ZNF135, ZNF140, ZNF141, ZNF142, ZNF143, ZNF143-AS1, ZNF146, ZNF148, ZNF154, ZNF155, ZNF16, ZNF165, ZNF169, ZNF17, ZNF174, ZNF175, ZNF18, ZNF180, ZNF181, ZNF182, ZNF184, ZNF185, ZNF189, ZNF19, ZNF195,
ZNF2, ZNF200, ZNF202, ZNF205, ZNF207, ZNF211, ZNF212, ZNF213, ZNF213-AS1, ZNF219, ZNF22-AS1, ZNF221, ZNF222, ZNF223, ZNF224, ZNF225, ZNF225-AS1, ZNF226, ZNF227, ZNF229, ZNF23, ZNF230, ZNF230-DT, ZNF232, ZNF233,
ZNF234, ZNF235, ZNF236-DT, ZNF239, ZNF24, ZNF248, ZNF25, ZNF25-DT, ZNF250, ZNF251, ZNF252P, ZNF256, ZNF26, ZNF260, ZNF263, ZNF264, ZNF266, ZNF268, ZNF271P, ZNF274, ZNF276, ZNF277, ZNF280B, ZNF280D, ZNF281,
ZNF282, ZNF283, ZNF284, ZNF285, ZNF286A, ZNF286B, ZNF292, ZNF3, ZNF30, ZNF300, ZNF300P1, ZNF302, ZNF304, ZNF317, ZNF318, ZNF319, ZNF32, ZNF324, ZNF324B, ZNF326, ZNF329, ZNF331, ZNF333, ZNF334, ZNF337,
ZNF337-AS1, ZNF33A, ZNF33B, ZNF34, ZNF341-AS1, ZNF343, ZNF345, ZNF346, ZNF35, ZNF350, ZNF354A, ZNF354B, ZNF354C, ZNF358, ZNF37A, ZNF37BP, ZNF383, ZNF384, ZNF385A, ZNF391, ZNF394, ZNF395, ZNF398, ZNF407, ZNF407-AS1,
ZNF408, ZNF41, ZNF410, ZNF416, ZNF417, ZNF418, ZNF419, ZNF420, ZNF425, ZNF426, ZNF426-DT, ZNF428, ZNF432, ZNF436, ZNF436-AS1, ZNF443, ZNF444, ZNF445, ZNF446, ZNF449, ZNF45, ZNF451, ZNF454, ZNF460, ZNF460-AS1,
ZNF461, ZNF470, ZNF470-DT, ZNF473, ZNF473-AS1, ZNF473CR, ZNF48, ZNF484, ZNF485, ZNF490, ZNF493, ZNF496, ZNF497, ZNF500, ZNF501, ZNF502, ZNF506, ZNF507, ZNF510, ZNF511, ZNF511-PRAP1, ZNF512, ZNF513, ZNF514, ZNF516,
ZNF516-DT, ZNF517, ZNF518A, ZNF524, ZNF525, ZNF526, ZNF527, ZNF528, ZNF528-AS1, ZNF529, ZNF529-AS1, ZNF530, ZNF540, ZNF544, ZNF546, ZNF547, ZNF548, ZNF549, ZNF550, ZNF551, ZNF552, ZNF554, ZNF555, ZNF557, ZNF558,
ZNF561, ZNF561-AS1, ZNF562, ZNF563, ZNF564, ZNF565, ZNF566, ZNF566-AS1, ZNF567, ZNF568, ZNF569, ZNF56P, ZNF570, ZNF571, ZNF572, ZNF573, ZNF574, ZNF575, ZNF576, ZNF577, ZNF579, ZNF580, ZNF581, ZNF582, ZNF582-DT,
ZNF583, ZNF584, ZNF585A, ZNF585B, ZNF586, ZNF587, ZNF587B, ZNF589, ZNF592, ZNF593, ZNF594, ZNF594-DT, ZNF596, ZNF598, ZNF599, ZNF605, ZNF606, ZNF606-AS1, ZNF608, ZNF609, ZNF613, ZNF614, ZNF615, ZNF616, ZNF619,
ZNF621, ZNF622, ZNF623, ZNF624, ZNF627, ZNF628, ZNF629, ZNF639, ZNF646, ZNF649, ZNF649-AS1, ZNF652, ZNF653, ZNF654, ZNF655, ZNF658, ZNF66, ZNF667, ZNF667-AS1, ZNF668, ZNF669, ZNF671, ZNF672, ZNF678, ZNF684,
ZNF687, ZNF687-AS1, ZNF688, ZNF689, ZNF691, ZNF691-DT, ZNF692, ZNF692-DT, ZNF695, ZNF696, ZNF697, ZNF7, ZNF70, ZNF706, ZNF708, ZNF71, ZNF710, ZNF717, ZNF718, ZNF721, ZNF736, ZNF74, ZNF740, ZNF746, ZNF747,
ZNF747-DT, ZNF749, ZNF75A, ZNF75D, ZNF76, ZNF764, ZNF765, ZNF766, ZNF767P, ZNF768, ZNF77, ZNF770, ZNF771, ZNF772, ZNF773, ZNF774, ZNF775, ZNF776, ZNF778, ZNF778-DT, ZNF780A, ZNF780B, ZNF781, ZNF782, ZNF783,
ZNF785, ZNF786, ZNF787, ZNF789, ZNF79, ZNF790, ZNF791, ZNF8, ZNF8-DT, ZNF8-ERVK3-1, ZNF800, ZNF805, ZNF808, ZNF81, ZNF814, ZNF821, ZNF823, ZNF829, ZNF83, ZNF830, ZNF835, ZNF837, ZNF839, ZNF84, ZNF84-DT,
ZNF841, ZNF850, ZNF850-DT, ZNF862, ZNF875, ZNF879, ZNF890P, ZNF891, ZNF892, ZNFX1, ZNHIT1, ZNHIT2, ZNHIT3, ZNHIT6, ZNRD2, ZNRF1, ZNRF2, ZP3, ZPBP, ZPBP2, ZPR1, ZRANB2, ZRANB2-DT, ZRANB3, ZSCAN12,
ZSCAN16, ZSCAN16-AS1, ZSCAN18, ZSCAN2, ZSCAN20, ZSCAN21, ZSCAN22, ZSCAN25, ZSCAN30, ZSCAN32, ZSCAN5A, ZSCAN5A-AS1, ZSCAN9, ZSWIM3, ZSWIM4, ZSWIM7, ZSWIM8, ZSWIM9, ZUP1, ZW10, ZWILCH, ZYX, ZZEF1, ZZZ3
